amyloid precursor protein metabolic process
Sus scrofa, Gene Ontology annotations

The chemical reactions and pathways involving amyloid precursor protein (APP), the precursor of amyloid-beta, a glycoprotein associated with Alzheimer's disease.

Identifier: GO:0042982
Synonyms: amyloid precursor protein metabolism; APP metabolic process; APP metabolism
Parent terms: is a protein metabolic process
Child terms with annotated genes: amyloid precursor protein catabolic process (12)
Aspect: biological process
Evidence codes: IBA biological aspect of ancestor; IEA electronic annotation

Genes annotated directly (1):
- TMCC2 (transmembrane and coiled-coil domain family 2): involved in, IBA; IEA

Genes annotated directly: involved in, IEA (7):
APH1A, APOE, LDLRAP1, NCSTN, NSG1, PSEN1, PSENEN

Further genes annotated to more specific terms (8):
- ABCA7 (ATP binding cassette subfamily A member 7)
- ADAM10 (ADAM metallopeptidase domain 10)
- ADAM17 (ADAM metallopeptidase domain 17)
- ABCG1 (ATP binding cassette subfamily G member 1)
- BACE1 (beta-secretase 1)
- APH1B (aph-1 homolog B, gamma-secretase subunit)
- PSEN2 (presenilin 2)
- CLN3 (CLN3 lysosomal/endosomal transmembrane protein, battenin)
